# DNA-templated DNA replication

Organism: Macaca mulatta
Source: Gene Ontology annotations
Aspect: biological process
Evidence codes: IBA biological aspect of ancestor; IEA electronic annotation

A DNA replication process that uses parental DNA as a template for the DNA-dependent DNA polymerases that synthesize the new strands.

Genes annotated directly (3):
- CHRAC1 (chromatin accessibility complex subunit 1): involved in, IBA
- WDR18 (WD repeat domain 18): involved in, IBA
- WRNIP1 (WRN helicase interacting protein 1): involved in, IBA

Genes annotated directly: involved in, IEA (42):
- A0A5F7Z7S6
- A0A5F7Z8Z3
- A0A5F7ZA72
- A0A5F7ZBV9
- A0A5F7ZDG8
- A0A5F7ZKA1
- A0A5F7ZPG5
- A0A5F7ZV64
- A0A5F7ZX02
- A0A5F7ZY91
- A0A5F7ZZ33
- A0A5F7ZZ89
- A0A5F8A0F8
- A0A5F8A103
- A0A5F8A5A2
- A0A5F8A7E5
- A0A5F8ACK1
- A0A5F8AFW1
- A0A5F8AGL5
- A0A5F8AGV2
- A0A5F8ALF4
- A0A5F8ALL2
- A0A5F8AR17
- A0A5F8ARJ5
- BAZ1A (bromodomain adjacent to zinc finger domain 1A)
- GINS4 (GINS complex subunit 4)
- NYNRIN (NYN domain and retroviral integrase containing)
- ORC6 (origin recognition complex subunit 6)
- POLA1 (DNA polymerase alpha 1, catalytic subunit)
- POLD1 (DNA polymerase delta 1, catalytic subunit)
- POLD2 (DNA polymerase delta 2, accessory subunit)
- POLE (DNA polymerase epsilon, catalytic subunit)
- POLE3 (DNA polymerase epsilon 3, accessory subunit)
- POLG (DNA polymerase gamma, catalytic subunit)
- POLG2 (DNA polymerase gamma 2, accessory subunit)
- POLN (DNA polymerase nu)
- POLQ (DNA polymerase theta)
- PRIM1 (DNA primase subunit 1)
- PRIMPOL (primase and DNA directed polymerase)
- REV3L (REV3 like, DNA directed polymerase zeta catalytic subunit)
- RFC1 (replication factor C subunit 1)
- TWNK (twinkle mtDNA helicase)

Genes annotated directly: involved in, IBA; IEA (11):
HELB, LOC719262, MCMBP, POLD4, POLE2, POLE4, RFC2, RFC3, RFC4, RFC5, WDHD1

Further genes annotated to more specific terms (84):
EME1, MCM6, HLTF, FAM111A, ETAA1, MCM3, MCM5, TIPIN, RECQL5, XRCC3, TONSL, EXD2, RECQL, SSBP1, MRE11, CDK9, PARP1, ZRANB3, RRM2B, WRN, GEN1, TRAIP, ORC5, BOD1L1, RTEL1,
RAD50, FAM111B, BRCA2, DONSON, ORC1, LIG1, CARM1, EXO1, ORC2, DNA2, TIMELESS, UPF1, ZPR1, BLM, NBN, RRM1, PCNA, MCM4, MGME1, SMARCAL1, NOC3L, LIG3, ATRX, FANCM, ORC4,
CENPX, MCM7, ORC3, NUCKS1, RAD51, FBH1, CDC6, ASF1A, RAD51C, CDC45, MCM9, MUS81, PRIM2, RNASEH2A, RBBP8, RFWD3, TK1, DDX11, CDT1, SETMAR, MCM2, MMS22L, SLC25A16, ATAD5, TOPBP1,
CENPS, RNASEH1, EME2, MCM10, GINS3, GINS1, POLD3, POLA2, SAMHD1

Identifier: GO:0006261
Synonyms: DNA-dependent DNA replication
Parent terms: is a DNA replication
Child terms with annotated genes: mitochondrial DNA replication (10); DNA replication, synthesis of primer (7); DNA replication initiation (23); DNA strand elongation involved in DNA replication (14); pre-replicative complex assembly (1); cell cycle DNA replication (21); DNA-templated DNA replication maintenance of fidelity (54)
